PER3 (Homo sapiens): relations recorded in MSigDB transcription factor motif sets

PER3 has its expression controlled by CEBPA; NF1; SP1.